# AURKB (aurora kinase B)

Organism: Homo sapiens
Source: KEA3, PhosD.All library
Content: substrates predicted by PhosD

Predicted substrates (931):
ABCA1 ABCB1 ABI1 ABL1 ABL2 ABLIM1 ABR ACTN1 ACTN2 ACTN4 AGO1 AGO2 AGO3 AHNAK AHRR AIRE AJUBA AKAP13 AKAP8 AKT1 AKT2 ALX4 ANK2 ANKRA2 ANKRD11
ANKRD17 ANKRD2 ANKZF1 AP1B1 AP2A1 AP2A2 AP2B1 AP3B2 APC APC2 APEX1 APEX2 APLF APTX ARHGAP1 ARHGAP17 ARHGAP8 ARHGEF2 ARHGEF7 ARID1A ARIH2 ARMCX2 ASAP1 ASAP2 ASB14
ASB15 ASB16 ASB17 ASB2 ASB9 ASCC2 ASH1L ASPM ATF2 ATF7 ATM ATP5F1B ATR ATXN10 ATXN7 AURKA AURKB AURKC AXL BAG3 BAIAP2L1 BARD1 BAZ1B BBX BCAR1
BCL11A BCL11B BCL6 BCOR BCORL1 BCR BLK BLNK BMI1 BMX BPTF BRAF BRAT1 BRCA1 BRD1 BTK BUB1B CACNB2 CAMK1 CAMK1D CAMK2A CAMK2D CAMK4 CAMKK2 CAMTA2
CAND1 CAPN1 CAPN3 CBL CBLB CBLL1 CCAR1 CD2AP CDC5L CDC6 CDCA8 CDK1 CDK16 CDK2 CDK5 CDK6 CDK7 CDK8 CDK9 CDKL2 CDKN2A CDKN2C CEBPZ CENPA CENPB
CENPT CEP170 CETN1 CFTR CHD3 CHD4 CHD7 CHEK1 CHEK2 CHN2 CHTF18 CHUK CIB1 CILK1 CKAP5 CLASP1 CLIP4 CLK3 CLTC CNKSR1 CNOT6 CNOT7 CNOT8 CNOT9 COP1
COPB1 COPG1 CRK CRKL CSE1L CSF1R CSK CSNK1A1 CSNK1A1L CSNK1D CSNK1E CSNK1G2 CSNK2A1 CSNK2A2 CTCF CTCFL CTNNB1 CTNND1 CTNND2 CTTN CTTNBP2 CUL7 CUL9 CXXC1 DAB2IP
DAPK1 DAPK2 DAPK3 DARS1 DAXX DBF4 DBNL DCAF1 DES DHX15 DIAPH1 DIAPH2 DIAPH3 DIDO1 DLC1 DMC1 DMTF1 DNMT1 DNMT3B DNMT3L DPF2 DTX3L DVL2 DYNC1H1 DYRK1A
DYRK1B DYRK2 ECT2 EEF2K EGFR EGR1 EGR2 EHMT1 EHMT2 EIF2AK2 EIF2S1 EP400 EPAS1 EPHA2 EPHA3 EPHA8 EPHB1 ERBB2 ERBB4 EWSR1 EXOSC10 EZH2 FBXO11 FBXO6 FER
FGD1 FGFR2 FGR FHL2 FLNA FLOT1 FLT1 FLT3 FMNL1 FNBP1 FOXP1 FUS FYB1 FYCO1 FYN GABPB1 GAPVD1 GATA1 GATA2 GATA3 GATAD2A GATAD2B GCN1 GFI1 GIT1
GIT2 GLS GOPC GPATCH8 GPN1 GPRASP1 GRAP2 GRB2 GRIP1 GRK2 GRK5 GSK3A GSK3B GUSB H2AC18 H2AC20 H2AC4 H2AX H2AZ1 H2BC12 H2BC21 H2BC26 H2BC3 H3-3A H3-4
H3C1 H3C13 H4C16 HCK HDAC1 HDAC11 HDAC2 HDAC3 HDAC4 HDAC5 HDAC6 HDAC7 HDAC8 HDAC9 HECTD3 HECW1 HECW2 HERC2 HGH1 HHEX HIC1 HIF1A HINFP HIPK1 HIPK2
HIPK3 HLTF HMG20B HMGB1 HMGB2 HNF1A HNF1B HOXA1 HOXA11 HOXA3 HOXB6 HOXB7 HOXB9 HOXC11 HOXC4 HOXD9 HPCA HTRA2 HTT HUWE1 IFI16 IGF1R IKBKB IKBKE IKZF1
IKZF2 IKZF3 IKZF4 ILK INCENP ING1 ING2 ING4 ING5 INPP5D INPPL1 INSR IPO4 IQGAP1 IRF4 IRF8 ITCH ITK ITSN1 ITSN2 JUP KARS1 KAT6A KAT7 KCNH2
KDM1A KDM2B KDM4C KDM5B KDR KIF15 KIF20A KIF23 KIF2C KIF5B KIN KIT KLF1 KLF4 KLF6 KMT2A KMT2C KMT2E KMT5A KPNA2 KPNA3 KPNA4 KPNB1 LASP1 LATS1
LATS2 LCK LCP1 LCP2 LIG3 LIMA1 LIMCH1 LIMK1 LIMK2 LIMS1 LMO4 LMO7 LRRK2 LRSAM1 LTA4H LTK LYN MACROH2A1 MAP3K1 MAP3K10 MAP3K11 MAP3K14 MAP3K3 MAP3K4 MAP3K5
MAP3K7 MAP4K1 MAPK1 MAPK10 MAPK11 MAPK14 MAPK3 MAPK6 MAPK7 MAPK8 MAPK9 MAPKAPK2 MAPKAPK5 MAPRE1 MAPRE2 MAPRE3 MARK2 MARK3 MARK4 MAST2 MATR3 MCM2 MCM4 MCM5 MCM6
MCM7 MCRS1 MDC1 MDM4 MECOM MEIS1 MEIS2 MEOX1 MET MICAL1 MIDEAS MKRN1 MKRN3 MMS19 MNAT1 MNDA MPDZ MPHOSPH8 MSL2 MST1R MSX1 MTA1 MTA2 MTOR MUL1
MYB MYBBP1A MYL9 MYLK MYO1E MYO1F MYRF NABP2 NBN NCAPG NCK1 NCK2 NCOA1 NCOA2 NCOA3 NCOR1 NCOR2 NEB NEBL NEDD4 NEDD4L NEDD9 NEFL NEK3 NFATC1
NFATC2 NFKB1 NFKB2 NFKBIA NFKBIB NFKBIE NFYB NHERF2 NIN NIPBL NLK NOC2L NOC4L NOP2 NOS1 NOTCH1 NOTCH3 NOTCH4 NOXA1 NPRL3 NSD2 NSUN2 NTPCR NTRK1 NUAK1
NUB1 OSTF1 OTUB1 OTUD5 PAK1 PAK2 PAK3 PAN2 PARD3 PARD6A PARD6B PARD6G PARP1 PARP12 PATJ PATZ1 PAX3 PAX6 PAXIP1 PBK PBX1 PBX2 PBX3 PCGF2 PCLO
PDCD6 PDGFRA PDGFRB PDLIM1 PDLIM7 PDPK1 PDS5A PER2 PER3 PHB1 PHB2 PHF1 PHF20 PHF20L1 PHF21A PHF8 PHKG2 PHOX2A PIAS4 PIK3CA PIK3CB PIK3R1 PIK3R2 PIN1 PIWIL1
PKN1 PKN2 PKP1 PKP2 PKP3 PLAGL1 PLCB1 PLCB3 PLCG1 PLEC PLEKHA5 PLK1 PLK3 PML PNKP POLA1 POLD1 POLL POLR2L POU2F1 POU3F2 POU3F3 POU5F1 PPP1R10 PPP1R12A
PPP1R13L PPP1R8 PPP1R9B PPP2R1A PPP2R5A PPP2R5B PPP2R5C PPP2R5D PPP2R5E PPP3R1 PRAM1 PRDM2 PRDM6 PRKAA1 PRKACA PRKACB PRKACG PRKCA PRKCB PRKCD PRKCG PRKCI PRKCQ PRKCZ PRKD1
PRKD2 PRKD3 PRKDC PRMT3 PROX1 PRPF19 PRPF40A PRPH PRRX1 PRRX2 PSMC1 PSMC2 PSMC3 PSMC4 PSMC5 PSMC6 PSMD1 PSMD10 PSMD2 PSMD9 PTK2 PTK2B PTPN11 PTPN13 PTPN6
PUM1 PXN RAB11FIP3 RAB11FIP4 RACGAP1 RAD17 RAD23A RAD23B RAD51 RAD51B RAF1 RAG1 RAI14 RANBP2 RAPGEF2 RASA1 RASGRP3 RASSF1 RASSF2 RASSF5 RASSF8 RBM10 RBM26 RBM27 RBX1
RCHY1 RCN2 RCOR1 RCOR3 RCVRN RELA RELB RERE REST RET REV3L RFC1 RFC2 RFC3 RFC4 RFC5 RFFL RFWD3 RFXANK RIF1 RING1 RIPK2 RIPK3 RIPOR2 RNASEH1
RNF128 RNF146 RNF185 RNF2 RNF20 RNF34 RNF39 RNF40 RNF41 RNF8 ROCK1 RPA1 RPA2 RPA3 RPA4 RPH3AL RPL8 RPS11 RPS6KA3 RPS6KA5 RUFY1 RUNX2 RUNX3 RUSC2 RUVBL1
RUVBL2 RYBP RYK RYR1 RYR2 S100A1 S100A2 S100A4 S100A6 S100A8 S100B SAV1 SETD1B SETD2 SETD7 SETDB1 SF3B1 SGK1 SH2B2 SH2D4A SH3BP2 SH3GL1 SH3GL2 SH3GL3 SH3GLB1
SH3GLB2 SH3KBP1 SH3PXD2A SH3RF1 SH3YL1 SHANK2 SHARPIN SHC1 SIK1 SIK2 SIX3 SLA SLA2 SLC2A4RG SMAD1 SMAD2 SMAD3 SMAD4 SMAD7 SMARCA1 SMARCA5 SMARCAD1 SMARCC1 SMARCC2 SMARCD1
SMARCD2 SMURF1 SMURF2 SMYD2 SNAI1 SNAI2 SNRNP200 SNX18 SOCS1 SORBS1 SORBS2 SORBS3 SOS1 SOX10 SOX2 SOX4 SP1 SP3 SPTA1 SPTAN1 SPTBN1 SQSTM1 SRBD1 SRC SRPK1
SRPK3 SSRP1 STAP2 STAT1 STAT5A STAT5B STAT6 STK11 STK3 STK4 STUB1 SUPT3H SUPT6H SUV39H1 SUV39H2 SUZ12 SYK SYMPK SYVN1 TAB2 TAF15 TAF3 TAF6 TAF9 TAF9B
TAGLN2 TAOK3 TBP TBX3 TCERG1 TEC TEK TERF1 TES TESK1 TEX10 TGFB1I1 TGFBR1 THAP12 TIAM1 TIAM2 TIPARP TJP1 TNFAIP3 TNIK TNK2 TNPO1 TNRC6A TNRC6B TNRC6C
TNS4 TOE1 TOPBP1 TOPORS TOX4 TP53 TP53BP1 TP53BP2 TP53RK TP63 TP73 TRAF4 TRAF6 TRIM21 TRIM24 TRIM25 TRIM27 TRIM28 TRIM39 TRIM46 TRIM55 TRIM59 TRIM63 TRIM68 TRIM7
TRIM8 TRIP10 TRIP12 TRIP6 TRPV1 TRRAP TSSK1B TSSK6 TTI1 TTK TTN TXNL1 TYK2 UBASH3A UBASH3B UBE2K UBE4B UBQLN1 UBR7 UBTF UHRF1 UHRF2 UPF2 USP34 USP39
USP49 USP9X VAV1 VAV2 VAV3 VCP VIM VRK1 VRK2 WAPL WDHD1 WNK1 WRN WT1 WWC1 WWOX XPO1 XPOT XRCC1 YAF2 YAP1 YBX1 YES1 YY1 ZAP70
ZBTB16 ZBTB2 ZBTB25 ZBTB3 ZBTB7A ZBTB7B ZC3HAV1 ZDHHC17 ZEB2 ZFHX3 ZFPM2 ZFR ZHX1 ZMIZ1 ZMYND11 ZNF148 ZNF232 ZNF24 ZNF250 ZNF384 ZNF385A ZNF417 ZNF420 ZNF426 ZNF566
ZNF638 ZNF646 ZNF668 ZNF827 ZRANB2 ZUP1
